CCL18
Homo sapiens, Harmonizome dataset Pathway Commons Protein-Protein Interactions

chemokine (C-C motif) ligand 18 (pulmonary and activation-regulated). This antimicrobial gene is one of several Cys-Cys (CC) cytokine genes clustered on the q arm of chromosome 17. Cytokines are a family of secreted proteins involved in immunoregulatory and inflammatory processes. The CC cytokines are proteins characterized by two adjacent cysteines. The cytokine encoded by this gene displays chemotactic activity for naive T cells, CD4+ and CD8+ T cells and nonactivated lymphocytes, but not for monocytes or granulocytes. This chemokine attracts naive T lymphocytes toward dendritic cells and activated macrophages in lymph nodes. It may play a role in both humoral and cell-mediated immunity responses. [provided by RefSeq, Sep 2014] (NCBI Entrez Gene Database, 6362)

Link: http://www.ncbi.nlm.nih.gov/gene/6362
Set type: interacting protein
Association: protein-protein associations from low-throughput or high-throughput protein-protein interaction data
Measurement: association by data aggregation

Genes (8):
- CRMP1 (collapsin response mediator protein 1)
- EEF1A1 (eukaryotic translation elongation factor 1 alpha 1)
- ERG28 (ergosterol biosynthesis 28 homolog)
- GRK6 (G protein-coupled receptor kinase 6)
- PITPNM3 (PITPNM family member 3)
- TLE1 (TLE family member 1, transcriptional corepressor)
- TP53 (tumor protein p53)
- UNC119 (unc-119 lipid binding chaperone)
